Relations of Homo sapiens RABAC1 in curated interaction databases, through Pathway Commons

RABAC1 interacts with ABHD4 (IntAct/BioGRID) [PMID 32296183]; APP (BioGRID) [PMID 21832049]; ARL6IP1 (BioGRID) [PMID 35271311]; C6orf47 (IntAct/BioGRID) [PMID 32296183]; CACNG6 (BioGRID) [PMID 33961781]; CCDC6 (BioGRID) [PMID 33961781]; CMTM3 (IntAct/BioGRID) [PMID 21900206]; CMTM5 (BioGRID) [PMID 33961781]; COQ8A (IntAct/BioGRID/HPRD) [PMID 16189514, 25416956, 25910212, 32296183]; CRB3 (IntAct/BioGRID) [PMID 32296183]; CREB3 (IntAct/BioGRID) [PMID 21988832]; CTNNB1 (IntAct) [PMID 23068607]; CYBRD1 (IntAct/BioGRID) [PMID 32296183]; CYP2A6 (IntAct/BioGRID) [PMID 28514442, 33961781]; DUSP12 (IntAct/BioGRID/HPRD) [PMID 16189514, 25416956, 32296183]; EI24 (IntAct/BioGRID) [PMID 32296183]; EMP1 (IntAct/BioGRID) [PMID 32296183]; EPHB6 (BioGRID) [PMID 33961781]; F11R (IntAct/BioGRID) [PMID 32296183]; FAM241A (BioGRID) [PMID 33961781]; FHIP1B (IntAct/BioGRID/HPRD) [PMID 16189514]; FXR1 (IntAct/BioGRID) [PMID 21653829]; FXR2 (IntAct/BioGRID/HPRD) [PMID 16189514, 19060904]; GDI1 (HPRD) [PMID 10751420]; GOLT1B (IntAct/BioGRID) [PMID 26496610, 35271311].
RABAC1 interacts with GPR152 (IntAct/BioGRID) [PMID 32296183]; HNF4A (BIND) [PMID 14988562]; HRAS (HPRD) [PMID 11335720]; HRG (IntAct/BioGRID) [PMID 21988832]; HSD17B13 (IntAct/BioGRID) [PMID 32296183]; IFITM3 (BioGRID) [PMID 33961781, 34709727]; KCNK18 (BioGRID) [PMID 33961781]; KDSR (BioGRID) [PMID 33961781]; KRTCAP2 (BioGRID) [PMID 33961781]; LEMD3 (IntAct/BioGRID) [PMID 32296183]; LMNA (BioGRID) [PMID 24623722]; LNX1 (IntAct/BioGRID/HPRD) [PMID 16189514, 22087225]; LTBR (IntAct/BioGRID) [PMID 32296183]; MAD2L1 (BioGRID) [PMID 21988832]; MCF2L (IntAct/BioGRID) [PMID 21900206]; MIEF2 (IntAct/BioGRID/HPRD) [PMID 16189514, 19060904, 32296183]; MIF (BioGRID) [PMID 35271311]; NAT14 (IntAct/BioGRID) [PMID 21900206]; NAT8B (BioGRID) [PMID 33961781]; NDFIP2 (BioGRID) [PMID 33961781]; NDRG1 (BioGRID) [PMID 23068607]; NDRG2 (IntAct/BioGRID) [PMID 23068607]; NDRG3 (BioGRID) [PMID 23068607]; NDRG4 (IntAct/BioGRID) [PMID 23068607, 25416956, 32296183]; NIF3L1 (IntAct/BioGRID) [PMID 16189514, 19060904].
RABAC1 interacts with NR3C2 (IntAct/BioGRID) [PMID 21988832]; NTAQ1 (IntAct/BioGRID/HPRD) [PMID 16189514, 19060904, 25416956, 32296183]; NUDT18 (IntAct/BioGRID/HPRD) [PMID 16189514, 19060904]; PBX3 (IntAct/BioGRID) [PMID 19060904, 32296183]; PCM1 (BioGRID) [PMID 33961781]; PGRMC2 (HPRD) [PMID 16189514]; PLEKHF2 (IntAct/BioGRID/HPRD) [PMID 16189514, 19060904]; PLK1 (BioGRID) [PMID 21988832]; PTBP3 (IntAct) [PMID 22575643]; RAB17 (HPRD) [PMID 10329441]; RAB1A (IntAct/BioGRID/HPRD) [PMID 9341137, 16189514, 35271311]; RAB1B (BioGRID) [PMID 35271311]; RAB22A (HPRD) [PMID 10329441]; RAB2A (BioGRID) [PMID 35271311]; RAB2B (BioGRID) [PMID 33961781]; RAB33A (IntAct/BioGRID/HPRD) [PMID 16189514, 19060904]; RAB3A (BioGRID/HPRD) [PMID 9341137]; RAB43 (BioGRID) [PMID 33961781]; RAB4A (HPRD) [PMID 10329441]; RAB4B (HPRD) [PMID 10329441]; RAB5A (BioGRID/HPRD) [PMID 10329441, 21988832]; RAB5B (BioGRID) [PMID 21988832]; RAB5C (BioGRID/HPRD) [PMID 10329441, 34079125]; RAB6A (HPRD) [PMID 10329441]; RAB7A (BioGRID/HPRD) [PMID 10329441, 29360040, 35271311].
RABAC1 interacts with RAB9A (BioGRID) [PMID 33961781]; RAP1A (HPRD) [PMID 11335720]; RASD2 (IntAct/BioGRID) [PMID 19060904]; REEP2 (IntAct/BioGRID) [PMID 32296183]; REEP5 (IntAct/BioGRID) [PMID 21900206, 28514442, 33961781, 35271311]; RER1 (BioGRID) [PMID 35271311]; RET (BioGRID) [PMID 33961781]; RETREG3 (IntAct/BioGRID) [PMID 32296183]; RGS2 (IntAct/BioGRID) [PMID 21900206]; RHEB (BioGRID) [PMID 17928295]; RHOA (HPRD) [PMID 11335720]; RIC8A (IntAct/BioGRID) [PMID 25416956, 29892012]; RIGI (BioGRID) [PMID 32513696]; RIMS2 (HPRD) [PMID 10707984]; RIN3 (IntAct/BioGRID) [PMID 21900206]; RNF5 (IntAct/BioGRID) [PMID 32296183]; RPS20 (BioGRID) [PMID 21988832]; RRAS2 (HPRD) [PMID 11335720]; RTN3 (BioGRID) [PMID 33961781]; RTN4 (IntAct/BioGRID) [PMID 28514442, 33961781, 35271311]; S100B (IntAct/BioGRID) [PMID 26871637]; SFT2D1 (BioGRID) [PMID 33961781]; SFT2D3 (BioGRID) [PMID 35271311]; SGK1 (IntAct/BioGRID) [PMID 21988832]; SH3GL3 (BioGRID) [PMID 32296183].
RABAC1 interacts with SH3GLB1 (IntAct/BioGRID) [PMID 32296183]; SIDT2 (BioGRID) [PMID 33961781]; SLAMF6 (IntAct/BioGRID) [PMID 32296183]; SNCA (IntAct/BioGRID) [PMID 21798244]; SNX1 (IntAct/BioGRID) [PMID 25416956]; SNX10 (IntAct/BioGRID) [PMID 25416956, 32296183]; SNX11 (IntAct/BioGRID) [PMID 25416956, 32296183]; SNX15 (IntAct/BioGRID/HPRD) [PMID 16189514, 25416956]; SNX17 (IntAct/BioGRID) [PMID 32296183]; SNX8 (IntAct/BioGRID) [PMID 32296183]; SPG21 (IntAct/BioGRID) [PMID 16189514, 25416956, 32296183]; SSR3 (IntAct/BioGRID) [PMID 32296183]; STIM1 (IntAct/BioGRID) [PMID 32296183]; STOML2 (IntAct/BioGRID) [PMID 32296183]; SYNCRIP (HPRD) [PMID 16189514]; SYT16 (IntAct/BioGRID) [PMID 25416956, 29892012, 31515488, 32296183]; TAF1 (BIND) [PMID 12808131]; TEX101 (IntAct/BioGRID) [PMID 30097533]; TLCD5 (BioGRID) [PMID 33961781]; TMED9 (BioGRID) [PMID 33961781]; TMEM115 (IntAct/BioGRID) [PMID 32296183]; TMEM128 (IntAct/BioGRID) [PMID 28514442, 33961781]; TMEM14B (IntAct/BioGRID) [PMID 32296183]; TMEM208 (BioGRID) [PMID 33961781]; TMEM42 (IntAct/BioGRID) [PMID 32296183].
RABAC1 interacts with TMX2 (IntAct/BioGRID) [PMID 32296183]; TNIP1 (IntAct/BioGRID) [PMID 21988832]; TRAF2 (IntAct) [PMID 16917502]; TRIM32 (IntAct/BioGRID) [PMID 25416956, 25910212, 32296183]; TSHR (HPRD) [PMID 14604818]; TUBB2A (IntAct/BioGRID) [PMID 16169070]; TXN2 (IntAct/BioGRID) [PMID 21988832]; UBE2I (BioGRID) [PMID 32296183]; VAMP2 (BioGRID/HPRD) [PMID 9341137]; VIM (IntAct/BioGRID/HPRD) [PMID 16169070]; VIRMA (BioGRID) [PMID 29507755]; VTA1 (IntAct/BioGRID/HPRD) [PMID 16189514]; WIPI2 (IntAct/BioGRID) [PMID 25416956, 32296183]; YIPF5 (BioGRID) [PMID 35271311]; ZFYVE21 (IntAct/BioGRID) [PMID 25416956, 32296183].